# KEGG_MEDICUS_REFERENCE_RETROGRADE_AXONAL_DENDRITE_TRANSPORT_DYNEIN

Organism: Homo sapiens
Source: MSigDB 2026.2.Hs, KEGG MEDICUS pathways

Pathway Definition from KEGG: Activator -> Dynein == Dynactin == (TUBA+TUBB). Retrograde axonal/dendrite transport, Dynein. Pathway ID: N01846. Pathway type: Reference. Pathway class: nt06541 Cytoskeleton in neurons.

Members (45):
ACTR10, ACTR1A, BICD1, BICD2, BICDL1, DCTN1, DCTN2, DCTN3, DCTN4, DCTN5, DCTN6, DYNC1H1, DYNC1I1, DYNC1I2, DYNC1LI1, DYNC1LI2, DYNC2H1, DYNLL1, DYNLL2, DYNLRB1, DYNLRB2, DYNLT1, DYNLT3, HOOK1, MAPK8IP3,
RAB11FIP3, TRAK1, TRAK2, TUBA1A, TUBA1B, TUBA1C, TUBA3C, TUBA3D, TUBA3E, TUBA4A, TUBA8, TUBB, TUBB1, TUBB2A, TUBB2B, TUBB3, TUBB4A, TUBB4B, TUBB6, TUBB8

Exact source: N01846
